host cell part
Homo sapiens, Harmonizome dataset GO Cellular Component Annotations 2015

Any constituent part of a host cell. The host is defined as the larger of the organisms involved in a symbiotic interaction. (Gene Ontology, GO_0033643)

Link: http://amigo.geneontology.org/amigo/term/GO:0033643
Set type: cellular component

Genes (7):
BICD1 AXL AQP1 GBP2 PI4K2A TMEM229A LMAN1
